Organism: Homo sapiens
Source: GTRD 20.06 (part 1 of 3)
Method: at least one ChIP-seq meta-cluster of the factor in the promoter, -1000 to +100 bp from the transcription start site

Bound genes (7099):
A1BG, A1BG-AS1, AAAS, AACSP1, AAGAB, AAK1, AAMP, AAR2, AARS2, AATF, ABAT, ABCA17P, ABCA3, ABCA4, ABCA5, ABCA7, ABCA8, ABCA9-AS1, ABCB10, ABCB6, ABCB8, ABCC12, ABCC5, ABCC5-AS1, ABCF2,
ABHD12, ABHD2, ABHD3, ABHD8, ABI1, ABITRAM, ABLIM3, ABR, ABRAXAS2, ABT1, ABTB1, ABTB2, AC000120.1, AC003101.2, AC003991.1, AC004052.1, AC004054.1, AC004160.1, AC004875.1, AC004895.1, AC005162.2, AC005197.1, AC005225.2, AC005280.1, AC005288.1,
AC005332.4, AC005342.1, AC005479.2, AC005486.1, AC005523.1, AC005537.1, AC005696.1, AC005722.4, AC005828.4, AC005944.1, AC006063.1, AC006116.9, AC006159.2, AC006213.2, AC006238.1, AC006299.1, AC006435.1, AC006441.1, AC006449.6, AC006504.7, AC006947.1, AC007036.2, AC007620.2, AC007991.3, AC008083.3,
AC008115.4, AC008269.2, AC008278.1, AC008403.3, AC008406.3, AC008438.2, AC008440.3, AC008443.4, AC008572.1, AC008655.1, AC008667.3, AC008667.4, AC008686.1, AC008703.1, AC008735.1, AC008738.1, AC008764.2, AC009041.1, AC009087.1, AC009088.3, AC009118.2, AC009120.5, AC009229.2, AC009262.1, AC009269.3,
AC009495.3, AC009522.1, AC009570.1, AC009686.1, AC009686.2, AC009902.3, AC009961.1, AC010198.1, AC010280.1, AC010319.3, AC010319.5, AC010327.5, AC010531.7, AC011466.1, AC011472.3, AC011731.1, AC012306.2, AC012313.9, AC012360.2, AC012409.1, AC012442.2, AC012456.2, AC012485.1, AC012588.1, AC012615.1,
AC013394.1, AC013509.1, AC013565.3, AC013726.1, AC015574.1, AC015726.2, AC015802.4, AC015845.2, AC016027.1, AC016597.2, AC016738.1, AC016773.1, AC016907.2, AC018521.2, AC018557.2, AC018653.1, AC018690.1, AC020743.3, AC020910.5, AC021549.1, AC021683.1, AC022098.4, AC022164.1, AC022166.2, AC022498.1,
AC023310.4, AC023509.3, AC025048.1, AC025162.2, AC025187.1, AC025271.3, AC026358.1, AC026462.4, AC026471.1, AC026471.5, AC026691.1, AC026770.1, AC026785.3, AC027279.1, AC027307.1, AC027796.1, AC032019.1, AC034102.3, AC034229.2, AC034229.3, AC040934.1, AC051619.8, AC055811.1, AC064801.1, AC064807.3,
AC067747.1, AC067930.1, AC068205.2, AC068295.1, AC068389.2, AC068724.1, AC068768.1, AC073115.1, AC073464.1, AC073508.3, AC073525.1, AC073864.1, AC073878.2, AC073896.4, AC073957.1, AC074138.1, AC074389.3, AC078846.1, AC079174.1, AC079414.3, AC079447.1, AC079866.2, AC080013.4, AC080013.5, AC083801.2,
AC083880.1, AC084082.1, AC087289.2, AC087392.5, AC087439.1, AC087620.1, AC087752.3, AC090503.1, AC090527.3, AC090679.2, AC090826.2, AC090844.2, AC091151.1, AC091180.3, AC091271.1, AC092132.1, AC092171.4, AC092336.1, AC092567.1, AC092608.1, AC092675.2, AC092720.1, AC092747.1, AC092747.4, AC092794.2,
AC092807.3, AC092944.1, AC093277.1, AC093503.1, AC093620.1, AC096588.1, AC096639.1, AC096773.1, AC096920.1, AC098934.4, AC099524.1, AC100774.1, AC100793.2, AC103808.3, AC103952.1, AC104662.2, AC105219.2, AC106028.2, AC106791.2, AC106795.2, AC106820.3, AC106873.1, AC106874.1, AC107241.1, AC107375.1,
AC107958.3, AC108134.2, AC108488.1, AC108488.2, AC109449.1, AC110058.1, AC112495.1, AC112907.3, AC113615.1, AC114803.1, AC115099.1, AC116036.2, AC116366.1, AC117394.2, AC118553.1, AC118658.1, AC118754.2, AC119427.1, AC120498.9, AC121761.2, AC122694.1, AC124069.1, AC126768.1, AC126768.2, AC127002.2,
AC127522.1, AC129510.1, AC130324.3, AC131235.3, AC131934.1, AC133550.3, AC134043.2, AC134349.1, AC135050.5, AC138393.3, AC144450.1, AC145285.3, AC211476.2, AC233992.3, AC234917.1, AC239800.2, AC243960.3, AC244100.4, AC244453.2, AC245014.1, AC246785.3, ACACA, ACAD10, ACAD8, ACADM,
ACADVL, ACAT1, ACBD4, ACBD7, ACLY, ACMSD, ACOT6, ACOT7, ACOX2, ACOXL, ACP2, ACP3, ACSF3, ACSL4, ACSL6, ACSM3, ACSS2, ACTA1, ACTA2, ACTB, ACTG1, ACTL6B, ACTL8, ACTN4, ACTR10,
ACTR1A, ACTR1AP1, ACTR1B, ACTR3C, ACTR6, ACVR1B, ACVR1C, AD000671.3, ADAM22, ADAM29, ADAM9, ADAMTS1, ADAMTS14, ADAMTS18, ADAMTS7, ADAMTS9, ADAMTSL3, ADAMTSL5, ADAP2, ADAR, ADAT2, ADAT3, ADCK1, ADCY3, ADCY6,
ADCY6-DT, ADD1, ADGRB2, ADGRB3, ADGRE2, ADGRG7, ADGRL1, ADGRL2, ADGRV1, ADH5, ADH7, ADI1P3, ADIPOQ, ADNP, ADORA1, ADPGK, ADPRHL1, ADPRS, ADRM1, ADSS2, AEBP2, AF001548.2, AF111167.1, AFAP1, AFDN,
AFF4, AFG2A, AGAP1, AGAP1-IT1, AGBL5, AGBL5-AS1, AGFG1, AGK, AGK-DT, AGO1, AGO2, AGPAT3, AGPAT4-IT1, AHCTF1, AHCY, AHCYL2, AHDC1, AHSA1, AIDA, AIMP2, AIRIM, AJ003147.1, AJ003147.2, AJUBA, AK1,
AK2, AK2P1, AK5, AKAIN1, AKAP10, AKAP13, AKAP17A, AKAP3, AKAP6, AKIRIN1, AKIRIN2, AKR1A1, AKR1B1, AKR1C3, AKR1C7P, AKR1D1, AKR7L, AKT1, AKT2, AL021026.1, AL021578.1, AL021878.2, AL031274.1, AL031665.2, AL031674.1,
AL031710.2, AL031985.3, AL034374.1, AL034428.1, AL034548.1, AL035409.1, AL035416.1, AL035420.3, AL035541.1, AL049874.3, AL080313.1, AL096799.1, AL109945.1, AL117335.1, AL118522.1, AL121790.2, AL121796.1, AL122023.1, AL132642.1, AL133260.2, AL133410.1, AL133551.1, AL135905.1, AL137856.1, AL138760.1,
AL138762.1, AL138995.1, AL139099.4, AL139246.4, AL139246.5, AL139412.1, AL157359.2, AL157392.3, AL157392.5, AL157938.2, AL158152.2, AL158835.2, AL158847.1, AL160290.1, AL160313.1, AL161421.1, AL161645.1, AL161772.1, AL161782.1, AL161785.3, AL162258.2, AL162386.2, AL163953.1, AL353615.1, AL353651.1,
AL353708.1, AL353708.3, AL353803.4, AL355306.2, AL356259.1, AL356488.2, AL356752.1, AL357033.3, AL357093.1, AL358933.1, AL359706.1, AL359878.1, AL360181.1, AL360268.2, AL360270.3, AL365181.3, AL365356.1, AL390760.1, AL392046.1, AL445309.1, AL445531.1, AL449266.1, AL450344.3, AL451069.2, AL451085.1,
AL499627.1, AL512770.1, AL513477.2, AL589990.1, AL590787.1, AL596325.2, AL627171.1, AL662791.1, AL672277.1, AL831711.1, ALAS1, ALB, ALDH18A1, ALDH1A2, ALDH1A3, ALDH3A2, ALDH3B2, ALDH8A1, ALDOA, ALG1, ALG10, ALG10B, ALG1L9P, ALG2, ALG5,
ALG6, ALG8, ALKBH1, ALKBH2, ALKBH3, ALKBH4, ALKBH8, ALOX5, ALOXE3, ALPK1, ALS2CL, ALYREF, AMBRA1, AMDHD2, AMER3, AMIGO1, AMMECR1, AMMECR1L, AMN1, AMN1-AS1, AMTN, AMZ1, AMZ2P1, ANAPC1, ANAPC15,
ANAPC5, ANG, ANGPTL3, ANGPTL6, ANGPTL8, ANK3, ANKFY1, ANKH, ANKMY2, ANKRD11-AS2, ANKRD12, ANKRD13A, ANKRD13B, ANKRD13C, ANKRD13C-DT, ANKRD17, ANKRD19P, ANKRD20A11P, ANKRD20A8P, ANKRD24, ANKRD28, ANKRD31, ANKRD34C-AS1, ANKRD36BP2, ANKRD37,
ANKRD40, ANKRD46, ANKRD54, ANKRD55-AS1, ANKRD6, ANKRD62, ANKS3, ANKS6, ANLN, ANO3, ANO7, ANP32A, ANP32D, ANPEP, ANTKMT, ANXA1, ANXA11, AOPEP, AOX1, AP000640.1, AP000769.2, AP000879.2, AP000894.4, AP001007.3, AP001062.2,
AP001267.1, AP001437.1, AP001596.1, AP002433.1, AP002893.1, AP003068.1, AP003068.3, AP003774.1, AP005131.1, AP005262.2, AP005432.1, AP006621.1, AP1G1, AP1G2, AP1M2, AP1S3, AP2A2, AP2B1, AP2M1, AP2S1, AP3B2, AP3S2, AP4B1, AP4E1, AP4M1,
APBA3, APBB2, APBB3, APC2, APEH, API5, APLF, APOL2, APOL3, APOLD1, APP, APP-DT, APRT, APTX, AQP1, AQP4, AQP5, AQP5-AS1, AQR, ARAP1, ARAP2, ARF1, ARFGAP3, ARFGEF1, ARFGEF2,
ARFIP1, ARFRP1, ARGLU1, ARHGAP1, ARHGAP19, ARHGAP22, ARHGAP23, ARHGAP29, ARHGAP29-AS1, ARHGAP31-AS1, ARHGAP32, ARHGAP40, ARHGAP42, ARHGAP44, ARHGAP5, ARHGDIA, ARHGEF1, ARHGEF10, ARHGEF12, ARHGEF16, ARHGEF17, ARHGEF26, ARHGEF26-AS1, ARHGEF3, ARID1A,
ARID1B, ARID2, ARID3A, ARID4B, ARK2N, ARL1, ARL14EP, ARL14EPP1, ARL3, ARL4A, ARL5A, ARL6, ARL6IP4, ARL8B, ARLNC1, ARMC6, ARMH1, ARMH3, ARNT, ARPC2, ARPC4, ARPC4-TTLL3, ARPC5L, ARPIN, ARPIN-AP3S2,
ARRDC1, ARRDC2, ARRDC3, ARRDC3-AS1, ARRDC4, ARSA, ARSD, ARSD-AS1, ARSG, ARSK, ART1, ARTN, ASAH1, ASAP1, ASB11, ASB13, ASB15-AS1, ASB6, ASCC2, ASCL4, ASF1A, ASIC3, ASNSD1, ASPH, ASPHD1,
ASPSCR1, ASRGL1, ASS1, ASTL, ASXL1, ATAD2, ATAD2B, ATAD5, ATF1, ATF4, ATF7, ATF7-NPFF, ATF7IP, ATG101, ATG12, ATG13, ATG16L2, ATG2A, ATG4C, ATG4D, ATG5, ATIC, ATL3, ATMIN, ATOSA,
ATOSB, ATP11A, ATP11C, ATP13A1, ATP13A2, ATP1A1, ATP1B3, ATP2B4, ATP2C2-AS1, ATP5F1A, ATP5F1D, ATP5MC3, ATP5MF, ATP5MF-PTCD1, ATP5MJ, ATP5PB, ATP5PF, ATP5PO, ATP6AP1, ATP6AP1-DT, ATP6V0A1, ATP6V0CP3, ATP6V0D1, ATP6V0E2, ATP6V1B2,
ATP6V1G1, ATP6V1H, ATP7A, ATP8B1, ATP8B4, ATPAF1, ATPAF2, ATR, ATRNL1, ATRX, ATXN2, ATXN2-AS, ATXN2L, ATXN7L1, ATXN7L2, AUP1, AURKA, AURKAIP1, AVPI1, AXIN2, AZIN1, AZIN2, B3GALT4, B3GLCT, B4GALT4,
B4GALT7, B4GAT1, B4GAT1-DT, BAAT, BABAM1, BABAM2, BACC1, BAD, BAG3, BAG5, BAIAP2L1, BAIAP2L2, BANF1, BANK1, BANP, BARD1, BARHL1, BASP1, BASP1-AS1, BAZ1A-AS1, BAZ1B, BAZ2A, BAZ2B, BBS1, BBS2,
BCAP29, BCAR1, BCAR3, BCAS1, BCAS3, BCAS4, BCKDK, BCL2L11, BCL2L13, BCL2L2, BCL2L2-PABPN1, BCL6, BCL7B, BCL7C, BCL9L, BCOR, BCR, BCRP8, BCYRN1, BDH2, BDNF, BEGAIN, BEND3, BEND6, BET1,
BFSP1, BHLHA15, BHLHE40-AS1, BHLHE41, BHMT2, BICD1, BICDL1, BICDL2, BICRAL, BIN3, BIRC2, BIRC5, BIVM, BLACE, BLNK, BLOC1S1, BLOC1S4, BLOC1S5, BLOC1S5-TXNDC5, BLOC1S6, BMF, BMPR1B, BMS1, BMS1P1, BMS1P4,
BNIP1, BNIP2, BNIP3L, BOD1, BOLA1, BORCS5, BORCS8, BPHL, BPIFB3, BPTF, BRAF, BRCA1, BRD1, BRD2, BRD3OS, BRD4, BRD7, BRD8, BRF2, BRIP1, BRIX1, BRK1, BRMS1L, BRPF1, BRPF3,
BRWD1, BRWD1P3, BRWD3, BSDC1, BSG, BSN-DT, BSX, BTBD10, BTBD2, BTBD3, BTBD7, BTF3, BTF3L4, BTG2, BTG2-DT, BTG3, BUB1, BUB1B, BUB3, BUD13, BUD13-DT, BUD31, BX284668.6, BX323046.1, BYSL,
BZW1, BZW2, C10orf88, C11orf58, C11orf68, C12orf43, C12orf75, C13orf46, C14orf93, C16orf89, C16orf95-DT, C17orf67, C17orf75, C19orf38, C19orf44, C19orf53, C19orf73, C19orf81, C1orf105, C1orf159, C1orf21, C1orf35, C1orf52, C1orf74, C1QBP,
C1QL4, C1RL, C1RL-AS1, C2, C21orf91, C2CD2, C2CD2L, C2CD3, C2CD5, C2orf15, C2orf42, C2orf80, C2orf92, C3, C4orf51, C5, C5AR1, C5orf15, C5orf22, C5orf24, C5orf58, C6orf47, C6orf62, C6orf89, C7orf25,
C8orf33, C8orf44, C8orf76, C9orf152, C9orf43, C9orf72, CA10, CA11, CA13, CAAP1, CAB39, CAB39L, CABIN1, CACHD1, CACNA1A, CACNA1D, CACNA1E, CACNA2D2, CACNA2D4, CACNG2, CACTIN, CACYBP, CAD, CADM1, CADPS,
CAGE1, CALB1, CALCOCO1, CALCOCO2, CALCRL, CALM1, CALM2, CALM3, CALR3, CAMK2B, CAMK2D, CAMKK2, CAMTA1, CAND1, CANT1, CAPG, CAPN10, CAPN13, CAPN15, CAPN2, CAPN7, CAPNS1, CAPRIN2, CAPZA1, CAPZB,
CARD14, CARD19, CARHSP1, CARHSP1-DT, CARMIL1, CARMIL2, CASC11, CASC2, CASC3, CASC8, CASD1, CASKIN2, CASP2, CASP7, CASTOR1, CASZ1, CATIP, CATSPERG, CAV1, CBFA2T2, CBLL1, CBLN3, CBX3, CBX4, CBX6,
CBX7, CC2D1A, CC2D1B, CCAR2, CCBE1, CCDC107, CCDC117, CCDC124, CCDC125, CCDC126, CCDC136, CCDC137, CCDC14, CCDC146, CCDC150, CCDC159, CCDC162P, CCDC163, CCDC180, CCDC183, CCDC198, CCDC38, CCDC51, CCDC57, CCDC59,
CCDC66, CCDC7, CCDC71, CCDC77, CCDC83, CCDC85C, CCDC86, CCDC88A, CCDC88B, CCDC88C, CCDC88C-DT, CCDC90B, CCDC92B, CCDC9B, CCN5, CCNC, CCND3P2, CCNDBP1, CCNE1, CCNE2, CCNF, CCNG2, CCNH, CCNI, CCNJ,
CCNL2, CCNO, CCNO-DT, CCNP, CCNY, CCNYL2, CCP110, CCR10, CCSER2, CCT3, CCT4, CCT5, CCT8, CCZ1, CD151, CD209, CD276, CD320, CD3E, CD4, CD47, CD58, CD70, CD72, CD81,
CD83P1, CDA, CDAN1, CDC123, CDC16, CDC23, CDC34, CDC40, CDC42, CDC42BPB, CDC42BPG, CDC42EP4, CDC42SE1, CDC45, CDC6, CDC7, CDC73, CDCA2, CDCA3, CDCA5, CDCA8, CDH23, CDH26, CDH4, CDHR3,
CDIP1, CDIPT, CDIPTOSP, CDK12, CDK13, CDK14, CDK19, CDK3, CDK4, CDK5, CDK5R1, CDK5RAP2, CDK8, CDK9, CDKAL1, CDKL1, CDKL3, CDKL4, CDKN1B, CDKN2C, CDKN2D, CDKN3, CDNF, CDON, CDRT15P3,
CDS1, CDS2, CDYL, CDYL-AS1, CEBPA, CEBPG, CELF1, CELF5, CELF6, CEND1, CENPA, CENPK, CENPL, CENPM, CENPN, CENPP, CENPS, CENPS-CORT, CENPT, CENPUP2, CENPW, CENPX, CEP104, CEP112, CEP120,
CEP128, CEP135, CEP15, CEP170, CEP290, CEP295, CEP350, CEP41, CEP57, CEP57L1, CEP70, CEP85, CEP85L, CEP89, CEP95, CEPT1, CERS1, CERS4, CERS6-AS1, CES4A, CETN3, CETN3-AS1, CFAP20, CFAP221, CFAP36,
CFAP410, CFAP418, CFAP44, CFAP45, CFAP52, CFAP54, CFAP57, CFAP58, CFAP58-DT, CFAP61, CFAP70, CFAP77, CFAP90, CFAP95, CFAP95-DT, CFAP96, CFAP97, CFAP99, CFD, CFDP1, CFL1, CGRRF1, CHAF1B, CHAMP1, CHCHD1,
CHCHD2, CHCHD3, CHCHD4, CHD1L, CHD2, CHD3, CHFR, CHIC2, CHKA, CHLSN, CHMP1B, CHMP3, CHMP4B, CHMP6, CHP1, CHRAC1, CHRNA2, CHRNA4, CHRNB1, CHST12, CHST13, CHST8, CHTF18, CHTOP, CIAO1,
CIAO2A, CIAPIN1, CIB4, CIBAR1-DT, CIC, CICP12, CIDEB, CIDECP1, CIITA, CILK1, CIPC, CISD1, CITED1, CITED2, CIZ1, CKAP2, CKAP2-DT, CKAP4, CKAP5, CLASP1, CLCC1, CLCN3, CLCN7, CLDN1, CLDN10,
CLDN11, CLDN12, CLDN16, CLDN8, CLDND1, CLEC16A, CLEC2A, CLINT1, CLIP1, CLIP2, CLIP3, CLK3, CLK4, CLN8, CLN8-AS1, CLNK, CLPB, CLTB, CLTC, CLTCL1, CLUH, CLUL1, CLVS1, CLYBL, CMAS,
CMC2, CMIP, CMTR2, CNBD2, CNDP1, CNDP2, CNEP1R1, CNGB1, CNIH2, CNIH3, CNIH4, CNNM4, CNOT1, CNOT11, CNOT12, CNOT4, CNOT6, CNP, CNPY2, CNST, CNTD1, CNTN1, CNTN3, CNTN5, CNTNAP1,
CNTNAP2, CNTNAP5, CNTNAP5-DT, CNTRL, COA3, COA6, COA7, COA8, COASY, COBLL1, COG1, COG2, COG3, COG4, COG8, COL16A1, COL18A1, COL1A1, COL4A5, COL4A6, COL6A1, COL6A4P1, COL9A2, COLCA1, COLGALT1,
COLQ, COMMD1, COMMD2, COMMD3, COMMD4, COMMD5, COMMD7, COMMD9, COMTD1, COP1, COP1P1, COPB2, COPG2, COPS2, COPS5, COPS6, COPS7B, COPS9, COQ7, CORO1C, CORO7, COTL1, COX16, COX17, COX19,
COX6CP7, COX7A2, COX7C, COX8A, COX8C, COXFA4L3, CPEB3, CPLANE1, CPLX1, CPLX3, CPNE3, CPNE4, CPNE7, CPPED1, CPSF1, CPSF2, CPSF4, CPT1C, CRACD, CRADD, CRAMP1, CRB2, CRBN, CREB3L2, CREBL2,
CREBRF, CREG2, CREM, CRIM1, CRISP3, CRLF3, CRTC2, CRY2, CRYBG2, CRYM, CSDE1, CSK, CSMD1, CSNK1D, CSNK1G2, CSNK2A1, CSNK2A2, CSNK2B, CSPP1, CSRNP1, CSRNP2, CSRP1, CSRP1-AS1, CSTF1, CSTF3,
CSTF3-DT, CSTPP1, CTAGE1, CTAGE13P, CTBP2, CTBS, CTCF, CTDSPL, CTNNA1, CTNNA3, CTNNAL1, CTNNB1, CTNNBL1, CTNS, CTR9, CTSA, CTSB, CTSC, CTSD, CTSH, CTSZ, CTTNBP2, CTU2, CTXN2, CUZD1,
CWC22, CWC27, CXCL12, CXCL13, CXCL8, CXXC1, CYB5A, CYB5R1, CYB5R4, CYBC1, CYCS, CYGB, CYP11A1, CYP2E1, CYP2R1, CYP2U1, CYP3A43, CYP4F8, CYP4V2, CYP51A1, CYP51A1-AS1, CYREN, CYRIB, CYTH3, CYTH4,
DAAM1, DAB1, DAB2, DAGLB, DALRD3, DANCR, DAND5, DAPK2, DARS1, DARS2, DAZAP1, DBI, DBP, DCAF1, DCAF10, DCAF13, DCAF8, DCAKD, DCBLD1, DCDC1, DCK, DCLRE1B, DCLRE1C, DCP1A, DCP1B,
DCTN2, DCTN4, DCTN5, DCUN1D2, DCUN1D4, DDA1, DDC, DDIAS, DDIT3, DDIT4, DDX1, DDX10P1, DDX11L10, DDX11L17, DDX11L2, DDX11L5, DDX17, DDX18, DDX23, DDX25, DDX31, DDX39B, DDX39B-AS1, DDX3Y, DDX46,
DDX47, DDX5, DDX50, DDX51, DDX52, DDX56, DDX60L, DEF8, DEFA8P, DEFB122, DEFB132, DEGS2, DENND1A, DENND1B, DENND4A, DENND4B, DEPDC5, DERA, DET1, DFFA, DFFB, DGAT2, DGCR8, DGKA, DGKD,
DGKE, DGKZ, DGLUCY, DHDDS, DHFR2, DHPS, DHRS13, DHRS3, DHX15, DHX16, DHX30, DHX33, DHX34, DHX36, DHX38, DHX40, DHX58, DHX8, DHX9, DIABLO, DIAPH1, DIAPH2, DIAPH2-AS1, DIMT1, DIO2,
DIP2A, DIP2B, DIP2C, DIPK2A, DIRC3, DISP1, DISP2, DISP3, DKK1, DKK3, DLG2, DLG4, DLGAP4, DLGAP5, DLL4, DLST, DMAC2, DMAP1, DMC1, DMP1-AS1, DNA2, DNAAF19, DNAAF3, DNAAF5, DNAAF8,
DNAH10, DNAH11, DNAH14, DNAI1, DNAJA1, DNAJA2, DNAJA2-DT, DNAJB13, DNAJB4, DNAJB6P5, DNAJC11, DNAJC12, DNAJC17, DNAJC18, DNAJC19, DNAJC2, DNAJC24, DNAJC27-AS1, DNAJC28, DNAJC30, DNAJC5B, DNAJC8, DNASE1, DNASE2B, DNER,
DNHD1, DNLZ, DNM1, DNM1L, DNM2, DNMT1, DNMT3A, DNMT3B, DNPEP, DNPH1, DNTTIP2, DOCK4, DOCK6, DOCK7, DOCK7-DT, DOT1L, DPAGT1, DPEP1, DPF1, DPH1, DPH2, DPH6, DPM3, DPP3, DPP8,
DPP9, DPY19L1, DPY19L3, DPY19L3-DT, DPY19L4, DPYSL3, DR1, DRAM1, DRAM2, DRAP1, DRC4, DRD3, DROSHA, DSE, DSEL-AS1, DSG2, DST, DSTYK, DTD1, DTD1-AS1, DTWD1, DTX1, DUS1L, DUS2, DUS3L,
DUSP10, DUSP11, DUSP19, DUSP22, DUSP28, DUSP4, DUSP6, DUSP7, DUX4L47, DVL2, DYM, DYNC1H1, DYNC1I2, DYNC2I1, DYNC2I2, DYNC2LI1, DYNLL1, DYNLL2, DYNLL2-DT, DYNLRB1, DYRK1A, DYRK3, DYRK4, DYSF, DZANK1,
DZIP1L, E2F3, EAF1, EARS2, EBLN3P, ECH1, ECHDC2, ECHDC3, ECT2, EDDM13, EDEM2, EDN2, EDN3, EDRF1, EDRF1-DT, EEA1, EEF1A1P23, EEF1A1P36, EEF1A2, EEF1D, EEF1DP4, EEF2K, EEFSEC, EEIG2, EFCAB14,
EFCAB7, EFCAB8, EFCC1, EFHD1, EFL1, EFTUD2, EGF, EGFL7, EGILA, EGR4, EHF, EHMT1, EHMT2, EI24, EID2B, EIF1AD, EIF1B, EIF2AK1, EIF2AK2, EIF2AK4, EIF2B4, EIF2B5, EIF2D, EIF2S2, EIF2S3,
EIF3B, EIF3E, EIF3F, EIF3G, EIF3H, EIF3LP1, EIF3M, EIF4A1, EIF4A2, EIF4ENIF1, EIF4G2, EIF4G3, EIF5A2, EIF5B, ELAC2, ELAVL1, ELAVL2, ELAVL3, ELF2, ELF3, ELF5, ELFN2, ELL, ELL3, ELMO2,
ELMO3, ELMOD3, ELOC, ELOVL5, ELP1, EMC1, EMC10, EMC4, EMID1, EML1, EMX2OS, EN2, EN2-DT, ENDOD1, ENDOV, ENO1, ENOSF1, ENOX2, ENPP3, ENSG00000064489, ENSG00000100101, ENSG00000105793, ENSG00000105889, ENSG00000111850, ENSG00000120341,
ENSG00000120709, ENSG00000124224, ENSG00000133961, ENSG00000139323, ENSG00000140650, ENSG00000144455, ENSG00000144785, ENSG00000154874, ENSG00000156273, ENSG00000158169, ENSG00000158482, ENSG00000159216, ENSG00000159712, ENSG00000162840, ENSG00000163156, ENSG00000163602, ENSG00000166272, ENSG00000167774, ENSG00000169093, ENSG00000170919, ENSG00000173810, ENSG00000174840, ENSG00000176124, ENSG00000176222, ENSG00000176510,
ENSG00000176700, ENSG00000178636, ENSG00000179082, ENSG00000179101, ENSG00000180105, ENSG00000181135, ENSG00000182621, ENSG00000184220, ENSG00000185168, ENSG00000185834, ENSG00000186854, ENSG00000188365, ENSG00000188459, ENSG00000188460, ENSG00000188850, ENSG00000196085, ENSG00000196295, ENSG00000197536, ENSG00000197943, ENSG00000198948, ENSG00000203709, ENSG00000203761, ENSG00000203804, ENSG00000204055, ENSG00000204429,
ENSG00000204709, ENSG00000204894, ENSG00000205424, ENSG00000205682, ENSG00000205794, ENSG00000206120, ENSG00000206417, ENSG00000212127, ENSG00000213046, ENSG00000213131, ENSG00000213204, ENSG00000213301, ENSG00000213509, ENSG00000213778, ENSG00000214067, ENSG00000214089, ENSG00000214265, ENSG00000214283, ENSG00000214439, ENSG00000214465, ENSG00000214546, ENSG00000214669, ENSG00000214900, ENSG00000214908, ENSG00000215006,
ENSG00000215067, ENSG00000215110, ENSG00000215154, ENSG00000215464, ENSG00000215838, ENSG00000215878, ENSG00000216519, ENSG00000216621, ENSG00000218772, ENSG00000219027, ENSG00000219627, ENSG00000219926, ENSG00000220347, ENSG00000220378, ENSG00000222448, ENSG00000223403, ENSG00000223503, ENSG00000223509, ENSG00000223745, ENSG00000223928, ENSG00000224032, ENSG00000224063, ENSG00000224080, ENSG00000224087, ENSG00000224157,
ENSG00000224311, ENSG00000224339, ENSG00000224366, ENSG00000224505, ENSG00000224553, ENSG00000224566, ENSG00000224856, ENSG00000224896, ENSG00000224897, ENSG00000225138, ENSG00000225173, ENSG00000225205, ENSG00000225422, ENSG00000225442, ENSG00000225506, ENSG00000225510, ENSG00000225511, ENSG00000225642, ENSG00000225746, ENSG00000225969, ENSG00000225975, ENSG00000226038, ENSG00000226239, ENSG00000226466, ENSG00000226553,
ENSG00000226570, ENSG00000226747, ENSG00000226881, ENSG00000226986, ENSG00000227028, ENSG00000227036, ENSG00000227110, ENSG00000227160, ENSG00000227179, ENSG00000227398, ENSG00000227505, ENSG00000227540, ENSG00000227755, ENSG00000227910, ENSG00000227971, ENSG00000228043, ENSG00000228044, ENSG00000228065, ENSG00000228098, ENSG00000228201, ENSG00000228259, ENSG00000228274, ENSG00000228288, ENSG00000228323, ENSG00000228340,
ENSG00000228624, ENSG00000228700, ENSG00000228782, ENSG00000228848, ENSG00000228917, ENSG00000229360, ENSG00000229421, ENSG00000229473, ENSG00000229550, ENSG00000229582, ENSG00000229715, ENSG00000229751, ENSG00000229840, ENSG00000229917, ENSG00000229947, ENSG00000230029, ENSG00000230084, ENSG00000230091, ENSG00000230132, ENSG00000230204, ENSG00000230212, ENSG00000230331, ENSG00000230400, ENSG00000230438, ENSG00000230530,
ENSG00000230710, ENSG00000230866, ENSG00000230889, ENSG00000230929, ENSG00000231031, ENSG00000231102, ENSG00000231113, ENSG00000231158, ENSG00000231170, ENSG00000231294, ENSG00000231362, ENSG00000231466, ENSG00000231584, ENSG00000231622, ENSG00000231697, ENSG00000231770, ENSG00000231840, ENSG00000231909, ENSG00000232044, ENSG00000232059, ENSG00000232105, ENSG00000232735, ENSG00000232743, ENSG00000232903, ENSG00000232912,
ENSG00000232915, ENSG00000233021, ENSG00000233047, ENSG00000233129, ENSG00000233270, ENSG00000233292, ENSG00000233328, ENSG00000233766, ENSG00000233797, ENSG00000233846, ENSG00000234061, ENSG00000234076, ENSG00000234177, ENSG00000234233, ENSG00000234261, ENSG00000234494, ENSG00000234685, ENSG00000234688, ENSG00000235010, ENSG00000235021, ENSG00000235101, ENSG00000235196, ENSG00000235494, ENSG00000235616, ENSG00000235685,
ENSG00000235910, ENSG00000235944, ENSG00000235957, ENSG00000235993, ENSG00000236255, ENSG00000236325, ENSG00000236349, ENSG00000236408, ENSG00000236414, ENSG00000236527, ENSG00000236816, ENSG00000237054, ENSG00000237164, ENSG00000237298, ENSG00000237336, ENSG00000237436, ENSG00000237453, ENSG00000237530, ENSG00000237553, ENSG00000237585, ENSG00000237746, ENSG00000237753, ENSG00000237854, ENSG00000237945, ENSG00000237956,
ENSG00000237980, ENSG00000238287, ENSG00000238290, ENSG00000239345, ENSG00000239944, ENSG00000240429, ENSG00000240875, ENSG00000241143, ENSG00000241146, ENSG00000241462, ENSG00000241673, ENSG00000241947, ENSG00000241965, ENSG00000242136, ENSG00000242552, ENSG00000242602, ENSG00000242683, ENSG00000242737, ENSG00000243024, ENSG00000243501, ENSG00000243531, ENSG00000243705, ENSG00000243721, ENSG00000244036, ENSG00000244153,
ENSG00000244259, ENSG00000244310, ENSG00000244513, ENSG00000244560, ENSG00000244573, ENSG00000244676, ENSG00000244879, ENSG00000245281, ENSG00000245526, ENSG00000245552, ENSG00000245750, ENSG00000245910, ENSG00000245958, ENSG00000246250, ENSG00000246263, ENSG00000248350, ENSG00000248503, ENSG00000248517, ENSG00000248587, ENSG00000248693, ENSG00000248696, ENSG00000249028, ENSG00000249238, ENSG00000249259, ENSG00000249345,
ENSG00000249363, ENSG00000249472, ENSG00000249540, ENSG00000249599, ENSG00000249735, ENSG00000249766, ENSG00000249819, ENSG00000249838, ENSG00000249898, ENSG00000249947, ENSG00000249956, ENSG00000249967, ENSG00000250080, ENSG00000250115, ENSG00000250222, ENSG00000250299, ENSG00000250347, ENSG00000250357, ENSG00000250629, ENSG00000250656, ENSG00000250771, ENSG00000250862, ENSG00000250910, ENSG00000250933, ENSG00000251003,
ENSG00000251309, ENSG00000251396, ENSG00000251458, ENSG00000251495, ENSG00000251535, ENSG00000251550, ENSG00000251583, ENSG00000251627, ENSG00000251685, ENSG00000253204, ENSG00000253320, ENSG00000253390, ENSG00000253477, ENSG00000253512, ENSG00000253535, ENSG00000253603, ENSG00000253633, ENSG00000253907, ENSG00000254010, ENSG00000254067, ENSG00000254069, ENSG00000254275, ENSG00000254286, ENSG00000254294, ENSG00000254332

Factor: MTOR (mechanistic target of rapamycin kinase)
